Organism: Homo sapiens
Source: Rat Genome Database disease ontology annotations
Evidence codes: EXP inferred from experiment; IAGP association of genotype and phenotype

Genes annotated directly (4):
- ASS1 (argininosuccinate synthase 1): IAGP from ClinVar PMID:11708871
- G6PC1 (glucose-6-phosphatase catalytic subunit 1): EXP from CTD PMID:7573034; IAGP from ClinVar; IAGP from ClinVar PMID:10094563; 2 more
- MMAB (metabolism of cobalamin associated B): IAGP from ClinVar PMID:24033266
- SLC37A4 (solute carrier family 37 member 4): IAGP from ClinVar; IAGP from ClinVar PMID:10923042; IAGP from ClinVar PMID:22899091; 2 more

Disease: glycogen storage disease I
A glycogen storage disease that is characterized by severe hypoglycemia and hepatomegaly caused by the accumulation of glycogen. Affected individuals exhibit growth retardation, delayed puberty, lactic acidemia, hyperlipidemia, hyperuricemia, and in adults a high incidence of hepatic adenomas.
Identifier: DOID:0081329
Synonyms: deficiency of glucose-6-phosphatase; Gierke's disease; Gierke disease; glucose-6-phosphatase deficiencies; glucose-6-phosphatase deficiency; glucosephosphatase deficiencies
Parent terms: is a glycogen storage disease
Child terms with annotated genes: glycogen storage disease Ib (1); glycogen storage disease Ic (1); glycogen storage disease Ia (3); Glucose-6-Phosphate Translocase Deficiency (1)
